# Breast_Ellsworth09_27genes

Organism: Homo sapiens
Source: GeneSigDB
Tissue: Breast
Study organism: Human
Platform: affy_U133A_2
Source paper: PMID 19112599, Table2a1

Table 2 Forty genes with validated differential expression between primary breast and metastatic lymph node tumors; Genes downregulated in lymph node metastasis *Genes also found to be differentially expressed by Feng et al. [22]  Suzuki et al. [23]  or Vecchi et al. [24]

Genes (27):
- ASPN (asporin)
- CNIH3 (cornichon family AMPA receptor auxiliary protein 3)
- COL11A1 (collagen type XI alpha 1 chain)
- FST (follistatin)
- GRP (gastrin releasing peptide)
- KERA (keratocan)
- KRT14 (keratin 14)
- LRRC15 (leucine rich repeat containing 15)
- MFAP5 (microfibril associated protein 5)
- MME (membrane metalloendopeptidase)
- MMP10 (matrix metallopeptidase 10)
- MMP13 (matrix metallopeptidase 13)
- MMP16 (matrix metallopeptidase 16)
- MRC2 (mannose receptor C-type 2)
- MXRA5 (matrix remodeling associated 5)
- NRG1 (neuregulin 1)
- OGN (osteoglycin)
- POSTN (periostin)
- RBP4 (retinol binding protein 4)
- SCG5 (secretogranin V)
- SPON1 (spondin 1)
- SPON2 (spondin 2)
- TAC1 (tachykinin precursor 1)
- TNFAIP6 (TNF alpha induced protein 6)
- TNN (tenascin N)
- WNT2 (Wnt family member 2)
- WT1 (WT1 transcription factor)
